Organism: Mus musculus
Source: Rat Genome Database disease ontology annotations
Further genes annotated only to more specific terms: 6758
Evidence codes: IEP expression pattern; IMP mutant phenotype; ISO sequence orthology

Genes annotated directly (11):
- Arg1 (arginase, liver): ISO from CTD PMID:21239484
- Cnr2 (cannabinoid receptor 2): ISO from CTD PMID:16924491
- Eif2ak4 (eukaryotic translation initiation factor 2 alpha kinase 4): ISO from CTD PMID:21239484
- Krt6a (keratin 6A): ISO from ClinVar PMID:25741868
- Mvk (mevalonate kinase): ISO from ClinVar PMID:10369261
- Pomc (pro-opiomelanocortin-alpha): ISO from CTD PMID:6107850
- Prkcb (protein kinase C, beta): IMP PMID:12118249
- Sftpb (surfactant associated protein B): IEP PMID:19201882
- Sftpd (surfactant associated protein D): IEP PMID:19201882
- Stat3 (signal transducer and activator of transcription 3): ISO from ClinVar PMID:24797340
- Trpm7 (transient receptor potential cation channel, subfamily M, member 7): ISO from CTD PMID:30770447

Disease: immune system disease
A disease of anatomical entity that is located in the immune system.
Identifier: DOID:2914
Synonyms: diseases of immune system; Immune Disease; Immune Diseases; Immune Disorder; Immune Disorders; Immune System Diseases
Parent terms: is a disease of anatomical entity; is a Immune & Inflammatory Diseases
Child terms with annotated genes: hypersensitivity reaction disease (104); immune system cancer (5213); ICHAD syndrome (1); immunodysregulation with variable immunodeficiency and autoimmunity (1); graft-versus-host disease (52); hemolytic disease of the fetus (80); allergic disease (967); membranoproliferative glomerulonephritis (38); autoimmune disease (1567); primary immunodeficiency disease (2757); lymphatic system disease (5494); IMAGEI Syndrome (1); Growth Hormone Insensitivity with Immune Dysregulation (2); Immunoskeletal Dysplasia with Neurodevelopmental Abnormalities (1); Pseudo-TORCH Syndrome 2 (1); Transfusion Reaction (1); Transplant Rejection (131); Thrombocytopenic Purpura (52); Pseudo-TORCH Syndrome 3 (1); Immunoproliferative Disorders (1832); INFLAMMATORY BOWEL DISEASE, IMMUNODEFICIENCY, AND ENCEPHALOPATHY (1)
